Organism: Xenopus tropicalis
Source: Gene Ontology annotations
Aspect: cellular component
Evidence codes: IBA biological aspect of ancestor

Genes annotated directly (1):
- ercc1 (excision repair cross-complementation group 1): part of, IBA

GO term: ERCC4-ERCC1 complex
A heterodimeric nucleotide-excision repair complex that has endonuclease activity specific for bubble structures characteristic of certain DNA lesions. The subunits are known as XPF/ERCC4 and ERCC1 in mammals, and Rad1p and Rad10p in S. cerevisiae.
Identifier: GO:0070522
Synonyms: Rad1-Rad10 complex; XPF-ERCC1 complex
Parent terms: is a nucleotide-excision repair complex
